Organism: Homo sapiens
Source: miEAA, GO Annotations indirect mature

microRNAs (14):
hsa-miR-125a-5p hsa-miR-204-5p hsa-miR-568 hsa-miR-16-5p hsa-miR-5692a hsa-miR-125b-5p hsa-miR-135a-5p hsa-miR-216a-5p hsa-miR-101-3p hsa-miR-375-3p hsa-miR-8485 hsa-miR-335-5p hsa-miR-195-5p hsa-miR-548as-3p

microRNA set: histone H3Y41 kinase activity (GO:0035401)
